Organism: Rattus norvegicus
Source: Rat Genome Database, Mammalian Phenotype annotations

Genes whose perturbation gives this phenotype (1):
- C5 (complement C5): PMID:41189475

Phenotype: renal glomerular C5 deposits
any anomalous accumulation of complement 5 protein deposits in the renal glomerulus
Identifier: MP:0014987
Synonyms: kidney glomerular C5 deposits; kidney glomerular complement 5 deposits; renal glomerular complement 5 deposits
Parent terms: is a renal glomerular protein deposits
